Organism: Macaca mulatta
Source: Gene Ontology annotations
Aspect: cellular component
Evidence codes: IEA electronic annotation

Genes annotated directly (2):
- ITGAV (integrin subunit alpha V): part of, IEA
- ITGB3 (integrin subunit beta 3): part of, IEA

GO term: alphav-beta3 integrin-HMGB1 complex
A protein complex that consists of an alphav-beta3 integrin complex bound to high mobility group box 1 protein.
Identifier: GO:0035868
Synonyms: alphav-beta3 integrin-high mobility group box 1 complex
Parent terms: is a plasma membrane protein complex
